Subiculum, dorsal part, molecular layer
Mus musculus (genes given as human orthologs), Harmonizome dataset Allen Brain Atlas Adult Mouse Brain Tissue Gene Expression Profiles

Set type: tissue
Association: gene-tissue associations by differential expression of gene across tissues
Measurement: gene expression by in situ hybridization

High expression (504):
CBLB, PABPC5, RPS25, NET1, ROGDI, LCT, COX20, HEBP1, TMEM200A, GLIS3, C21orf91, JPH1, ACOT13, MIPOL1, NR3C2, MAGEB5, SNRNP40, RSF1, ZFPM2, UBE2E2, IL1RAP, LXN, ZNF260, EIF3E, GPR161,
LRATD1, CDK12, LIPK, RTP1, DGKG, ERN2, BHLHE40, RPL22, RAPGEF5, TRDMT1, CBR4, CAMKK1, NDST3, SYCE2, CLOCK, CCDC12, SEC11A, GBA2, SEC23IP, EPHA7, EIF3L, PHF14, ALOX12B, KCTD13, EPHA6,
TLE1, PLEKHA2, RPL15, MTMR1, RRAS2, NUP58, IL1R1, IQGAP2, ABI1, TRIM65, CC2D1B, BMS1, PUS7L, NFIB, CUL2, ETF1, PCCB, GPD2, GPC4, ORC1, SLIT3, DPH1, FCRL1, CACNG8, FGF17,
ZRANB3, PLPPR4, WDR19, KCNJ6, AASDH, ELK1, MYLIP, MMD2, ZHX1, RAMP1, RPS14, PCGF6, SMARCAD1, RAB8B, NMT1, FAM167A, ATP1B1, ZBTB16, SNX25, RALGAPA1, SPINK8, MTDH, SYT14, UNC5C, GRIN2A,
NRP1, GMPPA, CLDN23, RNF19A, MCM6, H2BC17, ARFGEF3, TRPA1, PRDM5, NHSL1, ELP1, SSTR4, KPTN, FERRY3, POLE4, NSUN7, CDH20, NCOA1, DLG4, EFCC1, NDUFAF4, LRRTM4, NDST4, RAB11FIP2, TMEFF1,
FEN1, AP4E1, OR10J5, NTNG2, KPNA4, MAD1L1, DYNC2I1, RNF4, DLG3, GALNT18, BANF2, DAPK1, FEZF2, SFSWAP, LRP4, RLF, CHL1, TSPAN13, MRGPRX1, PRADC1, MARCHF9, TRIAP1, ATP2B1, SPARCL1, GZF1,
TASOR, OSMR, CRLF1, LACC1, ATP6V1A, TDO2, NUDT19, VPS13C, KBTBD7, INAVA, CDK14, DSCAML1, ARL15, DDX28, SF3B2, TRMT61A, LYST, HNRNPAB, OR1N2, DSP, GNG10, FAM135B, WDR26, CDH9, CDC40,
SLC4A7, EIF4E3, PPIF, EPHA4, MYADM, SF3B1, CHN1, CEL, HAGH, HNRNPK, RBM10, B4GALT4, SORBS1, GFER, RAP2A, TNKS2, AP3B2, SH3GL1, PCSK5, MTMR3, CNKSR2, RNASE11, ST18, TOR2A, IFT20,
GAL3ST2, CYS1, KLF13, EID1, JDP2, BRAF, INTS6, FYCO1, TNR, MRPS9, EDEM2, SNTB2, YRDC, ZDHHC23, MIB1, TELO2, ST6GALNAC3, STX6, PIN4, RXFP1, RIPOR1, AKT3, DAZ2, TMEM232, MRPL1,
GMPPB, CFP, SPG21, SNRNP200, KCNJ3, TNFRSF25, CHCHD2, SIPA1L3, FBXO41, PER3, PDE4DIP, DDHD2, DTWD1, DIMT1, ING4, FN1, TRPC6, SH3BP5, CACNA1H, PPP1R13B, CAMTA2, PPFIA2, BARX1, JAZF1, IPPK,
CHCHD5, GABRA2, PHF7, MICAL2, FAM131A, MRPL3, PLPBP, DUSP4, ADNP, ABCE1, SBF1, B9D2, GPN1, TBC1D22A, ELFN2, FRY, ECHDC2, SORT1, RASL10A, GGT7, C2CD4C, YTHDF3, CPOX, SLC25A23, TNF,
MED24, UGT1A1, EDC4, TRPC4, BCL11B, NGF, FBXW11, STRN4, NAA40, BRD9, NBEA, SAFB2, CCBE1, NEK8, KIF1C, SKI, NAA35, NSMCE3, C17orf67, NDUFAF8, KLK8, CCNG1, SLC26A4, CLCN1, ARHGAP12,
FIBCD1, SLC25A51, MINDY3, QRICH1, RPS10, CPSF6, IKZF5, NUDT3, PROX1, SERTM1, SLTM, CERS1, ELMO2, CNNM1, ACTL6B, SNX30, MLLT10, SETD3, NSD3, ANXA11, C1QB, PCDH20, PORCN, ARPC3, SLC9A2,
PRRG1, CTTNBP2NL, TFF1, VSTM2B, MPV17L, ARCN1, PTPRU, CLP1, FBXO25, CATSPERD, BPTF, PPP1R1A, SHPRH, FYB2, KMT2C, CYP2F1, RGS14, RPS15A, SEPTIN3, CARMIL1, SYT7, GPD1, RAB5IF, TIMM13, TAOK1,
SMOC2, NUP93, BCL7A, SCN3B, IFNB1, CST3, BCL6, ARPC1A, BZW2, E2F6, DSTYK, CSTF2T, SLC24A3, FBRSL1, NFKBIZ, ATP5PD, SIRAL2, OR7C2, LRFN2, MRI1, PLEKHG5, ERN1, ITPKA, ADCY9, SLC11A1,
ELFN1, TFIP11, TNRC6C, CA12, TET1, SGSM2, C2CD5, CEMIP, BCDIN3D, CTTN, CCAR2, MATN2, CDC42SE2, KIAA0753, PRR29, SPNS2, FYN, CD55, SLAMF1, KSR1, GASK1B, PIP5K1A, MTFR1L, DCAF5, GTF3A,
SMARCD2, SLITRK3, DHX33, ZFTA, MLLT3, OR5I1, RNF212, SETD4, IGFALS, PKP2, ANTXR1, ETV5, MAN1A1, ZNF189, TDRD1, CDC27, ETV1, NT5DC3, TP53I11, ANGPTL1, MMACHC, RASAL2, SLC66A2, PDPK1, CLU,
PHIP, PRDM15, UNC5A, GATD1, DNAH9, LDB2, TNFAIP6, UBL7, ELP2, FMN2, FRAS1, PALS2, CHRD, ATP9B, WDR37, HNRNPD, PLCG1, HCN1, MEAF6, RAPGEF2, RHOB, CPB1, RASA1, C12orf57, VCF1,
FBXW4, ZBTB33, B3GAT1, HTR4, TAB2, MRTFA, SYNCRIP, RNF141, TRIB2, STAC, PHC2, SEC14L1, LRATD2, SYCP1, TCF20, OSBPL6, PGM2L1, WASF1, CEP57L1, CD47, MRPL30, ATF7IP, NTS, CLDN4, MITD1,
PCDH19, SKIC8, SYNE4, SCRG1, TOLLIP, NCBP1, SPON1, ZNF518B, PLPP6, CXXC1, AP5M1, ZC3HAV1, RBM22, PJA2, EXOC6B, THG1L, SUMO2, HINT3, SYNPR, MATR3, WDR13, ZNF106, DARS1, PDLIM1, FBXO34,
AREL1, TPM3, TNIK, DCAF4

Low expression (298):
HACD4, GRIA4, RASSF2, ALKBH1, ALPG, PLK3, HAUS4, POU2AF3, FAM227B, TRPM1, KRCC1, MICAL3, SFRP2, IFIT1B, CUX2, CCDC81, VWA5B2, STPG4, PDE6B, RRAD, CMTM7, CLCC1, EEF1D, CHIA, POLD2,
RTL8B, UPK3B, PADI4, ZNF467, CEP41, ZNF503, KRT26, TAS2R40, SLBP, BBOX1, PRDM6, ETFBKMT, TMEM53, PLA2G4A, SESN3, PRR5, EPB41L5, TNIP3, ERMAP, RHEBL1, APOBEC4, SCPEP1, CYP39A1, SGSM1, GNG11,
CD19, GIPC2, IMPA2, MORC4, GPR153, DEPTOR, INSL6, LGR5, C1orf198, IDO1, CAST, ARHGDIG, ANKRD2, RNF224, POLK, MUSK, LYRM9, TIMP1, IL22RA1, LRRC27, BCL2, NAT8, UFSP1, PTS, CD96,
PLPP4, MYCBPAP, COL15A1, FOSL1, EPO, EMCN, SPP1, GJA8, PSMB11, SDCBP2, GTF2IRD1, CMC2, INSL5, HPCAL1, ELP3, INSIG1, SH2B2, NAPEPLD, C1QTNF3, NCAPG, PDP2, MOB3B, ZNF598, OMG, SRMS,
SARDH, TMEM97, SCRN1, DCK, LAT2, ABRACL, STEAP1, CD320, SLC23A2, PPEF2, RIOK1, OR2T6, FAM216B, TMEM121, MAPK9, DDX60, TAS2R46, EFR3B, KRTCAP3, NUCB1, SLC6A19, IQCF1, PCSK1N, ZDHHC19, CRISP2,
BIRC5, HEATR6, ERCC8, LIMS1, ZC2HC1C, KIF5A, HS6ST2, ACACB, KIAA0513, NEGR1, MASP2, SLC25A24, SYNC, ZDHHC22, PRDX4, ELAVL2, MRPL51, CD200R1, COA4, ACSL5, SERP1, PIERCE1, C5orf46, FFAR4, FANCD2OS,
TAGLN3, PENK, RINL, SCN9A, PEBP4, CDC6, SPATA18, CNGA4, GLOD5, FHOD3, EPPIN-WFDC6, SPOCK2, NME8, ANGPTL2, DNAJC1, SPOCK1, THEMIS, GABRQ, ZBTB24, NHS, PATE2, MRPL13, TMEM163, FOXA1, SPEM2,
MYH14, MORC2, CRTAP, HPSE2, OGFOD3, EFNA5, IGSF21, PEAR1, EDEM1, CCDC54, MMP3, CDT1, ITGA2B, CFI, DENND2C, SMPX, ZNF658, MICALL2, CCL11, ARVCF, SIRT2, KERA, GRHL2, BFSP2, NGB,
ALPK2, TRAF5, BMP10, RESP18, NID2, SAXO1, GALNT1, ZNRF1, CD5L, PTCHD1, UBL5, OAS1, IFNLR1, TREX2, POPDC2, STAT2, FAM20C, ALDH16A1, FAM174C, TLR1, TREX1, HFM1, SH2D1B, KRT18, OLIG3,
PEG10, MSLN, DRC3, MEST, RAP1GAP, NEDD1, AFM, TCEAL7, CLEC18B, DNAH7, CASKIN2, ATP5IF1, ACLY, RABAC1, DCT, CDR2, GARIN2, ETNPPL, PHOX2A, TRMT10A, DIP2A, LHX9, MAOB, KGD4, IFT27,
SLC20A2, BDKRB1, CSDC2, KCNJ14, PLEKHB2, HES7, WNT16, TCAF2, CCR3, RASA4, SERPINE2, PAG1, CARD9, POLD4, RIMS2, MAPK6, MCM4, COL9A1, PXK, B3GNT7, BEND3, SLC12A4, BTN1A1, FGF12, RAD51B,
MBL2, E2F3, UGT2B17, KRT7, PITPNM3, FADS3, RPP30, KLHDC8B, CYP2U1, TAS2R60, PPCDC, LPAR5, TMEM45B, MAN1B1, S100A6, ANGPT1, PLAAT1, WDR6, RNF144A, PLCH1, ITGA10, NFATC1, DMBT1
